Organism: Homo sapiens
Source: ChEA3 tissue library, endocrine glands
Content: genes co-expressed with the factor in samples of this tissue

Co-expressed genes (300):
AP000344.4 AC007318.5 ADRA1D TBC1D25 C2orf78 CFC1B RP11-455B2.9 IGLV3-15 NLRP2B RP11-361M4.1 CFC1 THA1P SPDYE12 SPRN DHRS4L1 RP11-546B8.1 AC005722.4 HNRNPA1P26 PHF7 BTF3P2 FUNDC2P2 GABRG2 PCDHGA3 MTHFD1P1 HOXC4
RPL36P18 OR5BK1P RASA4CP RPS10P2 RP11-193H5.7 AC073264.10 BCL2L12 TBX18 ZNF671 HMGB1P10 LRRIQ3 RASA4DP RPL3P5 TRIM21 PABPC1L2A MTND4P26 TUBA4B MTCO1P15 RPL7AP26 TRPM1 AC000089.3 CEP15 ZDHHC19 ADORA2A FABP7
CELA2B SPDYE15 FRG1JP SPDYE11 PNOC SERBP1P5 RPL7P8 GUSBP5 RPSAP11 CLCN3P1 RASIP1 USP2 PCDHGB8P CENPP B3GNT6 TK1 CCNB3 SNTG2 E2F6 NLRP11 HSPD1P2 TMPRSS11BNL RP11-174O3.1 C1QTNF4 PABPC1P11
VRTN SIRT5 MTCO1P18 MED10 HTR7 NOS2P3 PTMAP4 TIMM10 RPL7P32 SAYSD1 VIPAS39 PRXL2B STOML2 XKRX HDAC11 DLGAP3 RPL7AP34 H3C9P RPS16P9 RP11-1023L17.2 SIAH3 AGAP14P CSPG4P13 PZP2P MTND1P15
PDZD4 LRWD1 STKLD1 ABCC2 SDR42E2 LRRN2 TXK ORC3 PSMC3IP MYL12AP1 MZF1 SLC13A3 GOLGA7B SHLD1 FBXO31 HSD17B8 MTCO1P42 FLYWCH2 ZNF764 PTMAP5 POFUT3 PLA2G4B RP11-864N7.2 RFNG FRG1HP
SELENOM BPI RP11-500M8.7 PCIF1 ARRB2 UQCC4 AC009133.22 STAMBP CCDC60 PCED1A TTLL6 CIDECP1 BCL3 DNPH1 PJA1 EIF3FP3 CHTF8P1 PNMA8B WIPI2 BARX2 TWNK PHF21B TSPYL3 ELP5 MTND4P16
MRPL53 POLR3C TMEM79 MRPL2 MINDY3 MUC2 TSGA13 HOXD8 SMUG1 PRKAB2 RPL7P50 SPDYE3 HYAL1 TOR1A NAA16 MTG1 ZFP37 RP11-69M1.4 ZNF365 STRA13 MPC1 AC006011.4 CFAP107 SDSL RPL3P1
URGCP-MRPS24 SLC25A41 RP1-40G4P.1 C1orf122 NT5M CHRM5 RANP6 MRM3 NPR2 PIGY SMG1P7 PTGER1 H2BC12 GDF5-AS1 TUSC2 MRGBP SLC25A10 ARGFXP2 DTX2 PPIAP29 CTD-2616J11.11 HAUS4 MED31 RP11-193H5.8 FAM86EP
PSMB9 C6orf163 SPACA7 TBC1D20 MRPS18B MRPL11 DNAH10OS HIGD2A EML2 MDH2 RBM23 HRH4 POC5 SHC4 NDUFAF5 IQSEC2 RHOD SS18L2 SEC63P1 PDCD6 ZNF717 RPL15P3 HMGB1P1 POLR2H ZFP1
NFYB BMP3 KIAA1958 COL9A1 RPS18P12 TCHP TIMM29 TREX2 VPS33A POLR2L CHID1 TMEM52B PAF1 PIH1D1 TTC12 MRPL55 UBL4A APPBP2 RP11-69L16.5 CTC-232H10.1 RP11-339A7.1 CYP4F62P LSM10 PDE3A BOLL
WDR70 PCGF6 RDH10 SHISA6 GLRX3 PHF13 RPAP1 SLC22A20P CKMT2 ZNF277 KLC3 RPL13AP20 B3GAT3 ERCC3 SLC25A4 HSBP1L1 OAF FAM151B RPH3AL DACH2 UQCRC1 RBM38 SLC4A3 PRDX3P2 HINT2
ACOT8 UFSP2 RP11-208P4.1 UEVLD MYPOP ATP6V0D2 RP11-298I3.5 WNT4 GTF3A SLC27A3 MRPL23 ANKRD19P EEF1A1P3 GIMAP7 CISD3 LYPD5 GGT6 ACP7 USHBP1 RPSAP49 ZCCHC10 SCAMP2 RSPH3 MRPL52 PFDN2

Transcription factor: OSR1 (odd-skipped related transcription factor 1)
